Organism: Homo sapiens
Source: KEA3, PhosphoNetworks.rawKSI library
Content: substrates found on protein microarrays (PhosphoNetworks)

Substrates (59):
- ACTL6B (actin like 6B)
- ANKS1A (ankyrin repeat and sterile alpha motif domain containing 1A)
- ASAP3 (ArfGAP with SH3 domain, ankyrin repeat and PH domain 3)
- BFAR (bifunctional apoptosis regulator)
- BMPR1B (bone morphogenetic protein receptor type 1B)
- CBX1 (chromobox 1)
- CENPT (centromere protein T)
- CKM (creatine kinase, M-type)
- CSDC2 (cold shock domain containing C2)
- CSDE1 (cold shock domain containing E1)
- CSRP3 (cysteine and glycine rich protein 3)
- EIF4A2 (eukaryotic translation initiation factor 4A2)
- EIF4B (eukaryotic translation initiation factor 4B)
- EIF4H (eukaryotic translation initiation factor 4H)
- EPHA3 (EPH receptor A3)
- FOXN3 (forkhead box N3)
- GEMIN7 (gem nuclear organelle associated protein 7)
- HAGH (hydroxyacylglutathione hydrolase)
- HCLS1 (hematopoietic cell-specific Lyn substrate 1)
- INTS12 (integrator complex subunit 12)
- IRF3 (interferon regulatory factor 3)
- KHDC4 (KH domain containing 4, pre-mRNA splicing factor)
- KRR1 (KRR1 small subunit processome component)
- LAS1L (LAS1 like ribosome biogenesis factor)
- MAGEB6 (MAGE family member B6)
- MAP4K2 (mitogen-activated protein kinase kinase kinase kinase 2)
- MAPK1 (mitogen-activated protein kinase 1)
- ME1 (malic enzyme 1)
- NRP2 (neuropilin 2)
- PGM1 (phosphoglucomutase 1)
- PMS2P3 (PMS1 homolog 2, mismatch repair system component pseudogene 3)
- POLL (DNA polymerase lambda)
- POP7 (POP7 ribonuclease P/MRP subunit)
- PPIE (peptidylprolyl isomerase E)
- PQBP1 (polyglutamine binding protein 1)
- PRKAR1A (protein kinase cAMP-dependent type I regulatory subunit alpha)
- RBM17 (RNA binding motif protein 17)
- RBM22 (RNA binding motif protein 22)
- RBM46 (RNA binding motif protein 46)
- RBPMS (RNA binding protein, mRNA processing factor)
- RNASEH2C (ribonuclease H2 subunit C)
- RXRG (retinoid X receptor gamma)
- SARS1 (seryl-tRNA synthetase 1)
- SFMBT1 (Scm like with four mbt domains 1)
- SRA1 (steroid receptor RNA activator 1)
- SRXN1 (sulfiredoxin 1)
- STUB1 (STIP1 homology and U-box containing protein 1)
- TBX20 (T-box transcription factor 20)
- TMSB4XP8 (TMSB4X pseudogene 8)
- TRIM24 (tripartite motif containing 24)
- XPA (XPA, DNA damage recognition and repair factor)
- XRCC4 (X-ray repair cross complementing 4)
- ZAP70 (zeta chain of T cell receptor associated protein kinase 70)
- ZCCHC8 (zinc finger CCHC-type containing 8)
- ZHX1 (zinc fingers and homeoboxes 1)
- ZKSCAN1 (zinc finger with KRAB and SCAN domains 1)
- ZNF223 (zinc finger protein 223)
- ZNF765 (zinc finger protein 765)
- ZYX (zyxin)

Kinase: RPS6KA1 (ribosomal protein S6 kinase A1)
